Organism: Homo sapiens
Source: Enrichr library Azimuth 2023
Set type: marker genes of a cell type
Resource: https://azimuth.hubmapconsortium.org/

Genes (9):
AIF1, C5AR1, CCL18, HLA-DMA, HLA-DQA1, LST1, MRC1, PELATON, UPP1

Gene list: Lung V2 (HLCA)-ann Level 5-Alveolar Mφ CCL3+
